Muscle
Homo sapiens, Enrichr library Jensen TISSUES

Set type: genes or proteins expressed in a tissue or cell type
Resource: http://tissues.jensenlab.org/

Genes (1841):
A2M, AAMP, AATF, ABCA4, ABCA5, ABCD3, ABCF3, ABI2, ABL1, ABL2, ABLIM1, ABRA, ABRACL, ACAA2, ACACA, ACAD9, ACADM, ACADVL, ACO2, ACOT13, ACP1, ACP3, ACSL1, ACTA1, ACTA2,
ACTB, ACTC1, ACTG1, ACTN1, ACTN2, ACTR10, ACTR1A, ACTR2, ADAM10, ADAMDEC1, ADD1, ADD3, ADH1B, ADIPOR1, ADIPOR2, ADK, ADSL, ADSS1, AFAP1, AFTPH, AGL, AGPAT3, AHCY, AHNAK, AHSA1,
AIMP1, AK1, AK2, AKAP11, AKAP12, AKAP13, AKR1A1, AKR1B1, AKR1C1, AKT1, ALAS1, ALB, ALDH6A1, ALDH9A1, ALDOA, ALPK3, AMD1, AMOTL1, AMPD1, ANAPC11, ANAPC13, ANAPC16, ANAPC5, ANK1, ANK2,
ANKHD1, ANKRD11, ANKRD2, ANKRD23, ANP32B, ANP32E, ANXA1, ANXA11, ANXA2, ANXA5, ANXA6, AOPEP, AP1S2, AP2B1, AP2M1, AP3B1, AP3D1, AP3M1, APBB1, APEH, APLP2, APOBEC2, APOD, AQP1, AQP7,
ARF1, ARF4, ARF5, ARFGAP2, ARHGDIA, ARHGEF12, ARID1A, ARIH2, ARL15, ARL6IP1, ARL6IP4, ARL6IP5, ARLN, ARMCX3, ARPC2, ARPP19, ARSA, ART3, ASAH1, ASAP1, ASB12, ASB14, ASB2, ASB5, ASB8,
ASF1B, ASNS, ASPH, ASS1, ATF4, ATF5, ATG4B, ATN1, ATP13A3, ATP1A1, ATP1A2, ATP1B1, ATP1B3, ATP2A1, ATP2A2, ATP2B4, ATP5F1A, ATP5F1B, ATP5F1C, ATP5F1D, ATP5F1E, ATP5IF1, ATP5MC1, ATP5MC2, ATP5MC3,
ATP5MF, ATP5MG, ATP5MJ, ATP5PB, ATP5PD, ATP5PF, ATP5PO, ATP6AP1, ATP6V0B, ATP6V1E1, ATP6V1G1, ATP9A, ATRN, ATRX, AUP1, AZI2, AZIN1, B2M, B4GALT3, B4GALT4, BAG6, BAZ2A, BAZ2B, BCAR1, BCKDK,
BCLAF1, BCOR, BCS1L, BIN1, BIRC5, BLCAP, BLOC1S1, BLTP1, BLTP3A, BMERB1, BMPR2, BMS1, BNIP2, BNIP3L, BRD2, BRD7, BRWD1, BSDC1, BSG, BST2, BTBD1, BTF3, BTRC, BUD23, BZW1,
BZW2, C10orf71, C11orf58, C19orf53, C1orf21, C1QL3, C5orf15, CA3, CACNA1S, CACNB1, CACNG1, CACUL1, CALB1, CALCOCO2, CALD1, CALM1, CALM2, CALM3, CALN1, CALR, CALU, CAMK2D, CANT1, CANX, CAP2,
CAPN2, CAPN3, CAPN6, CAPNS1, CAPRIN1, CAPZA2, CARS2, CASQ1, CASQ2, CAST, CAV1, CBS, CBX3, CBX5, CCDC39, CCDC80, CCNB1, CCNC, CCND2, CCND3, CCNI, CCNI2, CCNL1, CCPG1, CCT3,
CCT4, CCT5, CCT6A, CCT7, CCT8, CD151, CD164, CD300LF, CD36, CD46, CD47, CD55, CD59, CD63, CD74, CD82, CD9, CD93, CDC23, CDC42, CDH15, CDK16, CDK4, CEACAM6, CENPP,
CEP43, CFH, CFL1, CFL2, CGGBP1, CHCHD2, CHCHD3, CHD1L, CHD4, CHD6, CHD7, CHD9, CHERP, CHMP2B, CHMP3, CHORDC1, CHURC1-FNTB, CIRBP, CIZ1, CKM, CKMT2, CLIC4, CLIC5, CLK1, CLNS1A,
CLOCK, CLPP, CLSTN1, CLTC, CLU, CLUL1, CMPK1, CMTM6, CMTR1, CMYA5, CNBP, CNIH1, CNN2, CNOT1, CNOT7, CNTRL, COG1, COG4, COL1A1, COL1A2, COL2A1, COL3A1, COL4A2, COL6A3, COMT,
COPA, COPE, COPS2, COPS3, COPS4, COPS5, COPS6, COPS7B, COQ10A, COQ8A, COQ9, COX4I1, COX5A, COX5B, COX6A2, COX6B1, COX6C, COX7A1, COX7A2, COX7B, COX7C, COX8A, COXFA4, CPEB4, CPED1,
CPNE1, CPNE3, CPSF4, CPSF6, CPT1B, CRBN, CRELD2, CRYAB, CS, CSDE1, CSNK1A1, CSNK1D, CSNK2A1, CSRP1, CSRP3, CST3, CSTF1, CTDSP1, CTDSP2, CTNNA1, CTNND1, CTSA, CTSB, CTSL, CTTN,
CUL1, CUL4B, CUTC, CYB5R1, CYC1, CYCS, DAB2, DAG1, DARS1, DARS2, DAZAP2, DBI, DCAF11, DCAF6, DCAF7, DCAF8, DCN, DCPH1, DCTN1, DCTN2, DDAH1, DDB1, DDIT3, DDIT4, DDIT4L,
DDOST, DDR2, DDX19A, DDX21, DDX24, DDX27, DDX39B, DDX49, DDX5, DELE1, DENND5A, DES, DFFA, DGCR6, DGCR6L, DHDDS, DHPS, DHRS7, DHX15, DHX9, DICER1, DIDO1, DLD, DMD, DNAJA1,
DNAJA2, DNAJA3, DNAJB1, DNAJB6, DNAJC11, DNAJC19, DNAJC5, DOK7, DPH2, DPYSL2, DRAP1, DRC10, DRG1, DRG2, DSG2, DSP, DST, DTYMK, DUSP13B, DUSP26, DVL1, DYNC1H1, DYNC1LI2, DYNLL1, ECE1,
ECH1, ECHS1, ECI2, EDF1, EEF1A1, EEF1B2, EEF1D, EEF2, EFEMP1, EFHD1, EFR3A, EHF, EHMT1, EI24, EIF1, EIF2S2, EIF3A, EIF3C, EIF3CL, EIF3D, EIF3E, EIF3F, EIF3G, EIF3H, EIF3I,
EIF3J, EIF3K, EIF3L, EIF3M, EIF4A1, EIF4A2, EIF4B, EIF4E2, EIF4EBP2, EIF4G1, EIF4G2, EIF4H, EIF5, EIF5B, EIF6, ELAC2, ELN, ELOB, ELOF1, ELP1, EMP1, ENC1, ENO1, ENO3, ENOSF1,
ENSA, EOLA1, EPB41L2, EPRS1, ERAL1, ERBB2, ERI3, ERLEC1, ESD, ESYT1, ETFA, ETFB, ETFRF1, EWSR1, EXOSC10, EXOSC3, EXTL3, FABP3, FAF1, FAF2, FAM110A, FAM168B, FAM27C, FARSA, FASN,
FAU, FBF1, FBL, FBN1, FBXL18, FBXO32, FBXO7, FCGRT, FDCSP, FDFT1, FDPS, FEM1A, FEZ2, FGFR4, FGG, FH, FHL1, FHL3, FILIP1L, FIP1L1, FITM1, FKBP3, FKBP4, FKBP5, FKBP8,
FKBP9, FLII, FLNB, FLNC, FMOD, FN1, FNBP1L, FNDC3A, FNDC4, FNDC5, FOS, FOXH1, FOXN3, FOXO3, FOXRED2, FSCN1, FSD2, FSTL1, FTH1, FTL, FUNDC2, FUS, FUT8, FXR1, FXYD6,
G0S2, G3BP1, G3BP2, GABARAP, GABARAPL3, GAMT, GANAB, GAPDH, GARS1, GATM, GBF1, GCC2, GDE1, GDF15, GDI2, GGT5, GHITM, GIGYF2, GIT1, GIT2, GLI1, GLUL, GNAS, GNB1, GNL1,
GNL2, GNPAT, GOLGA4, GOLGA8A, GOLGB1, GOT1, GOT2, GPATCH2, GPBP1, GPC1, GPD1, GPD1L, GPD2, GPI, GPR146, GPRASP1, GPS1, GPT2, GPX4, GRINA, GRK2, GRK5, GRN, GSDME, GSN,
GSPT1, GSTK1, GSTM2, GSTP1, GTF3A, GTF3C1, GTF3C5, GTPBP6, GUK1, GUSB, GYG1, GYPC, H1-0, H2AZ1, H3-3A, H3-3B, H3-5, HADH, HADHA, HADHB, HAX1, HBA1, HBA2, HBB, HCFC1R1,
HDAC6, HDGF, HDLBP, HERC1, HERPUD1, HEYL, HHATL, HHIP, HIF1A, HIGD1A, HINT1, HINT2, HIPK2, HJV, HLA-A, HLA-B, HLA-C, HLA-DQA1, HLA-DRB1, HLA-E, HM13, HMCN2, HMGA1, HMGB1, HMGN1,
HMGN2, HMGN3, HNRNPA0, HNRNPA1, HNRNPA3, HNRNPC, HNRNPD, HNRNPDL, HNRNPH1, HNRNPH3, HNRNPK, HNRNPR, HNRNPU, HNRNPUL1, HP, HRC, HS3ST1, HSBP1, HSD17B12, HSDL2, HSF1, HSP90AA1, HSP90AB1, HSP90B1, HSPA1A,
HSPA5, HSPA8, HSPA9, HSPB1, HSPB6, HSPB7, HSPB8, HSPD1, HSPG2, HSPH1, HTN1, HTN3, HUWE1, HYOU1, HYPK, IARS1, ICAM1, ID3, IDH2, IDH3B, IDI1, IDI2, IFI16, IFNE, IFNGR1,
IFRD2, IGF2, IGF2R, IGFBP5, IK, IKZF5, IL32, IL6ST, ILF3, ILRUN, IMMT, IMP4, IMPA2, IMPDH2, INHBE, IP6K2, IPO13, IPO4, IPO5, IQGAP1, IRAK1, ISY1, ITCH, ITGA10, ITGA5,
ITGA7, ITGAV, ITGB1, ITGB2, ITM2B, JAG1, JPT2, JSRP1, KANK1, KANSL3, KATNB1, KDM5C, KEAP1, KIAA0319L, KIF1B, KIF1C, KIF22, KIF2C, KLF10, KLF9, KLHDC3, KLHL18, KLHL21, KLHL41, KMT2A,
KPNA1, KPNA2, KPNA3, KPNA4, KPNB1, KRT13, KRT17, KRTAP12-1, KTN1, LAMA4, LAMB1, LAMB2, LAMC1, LAPTM4A, LAPTM4B, LARP1, LARS1, LAS1L, LAT2, LDAF1, LDB3, LDHA, LDHB, LGALS1, LGALS3BP,
LHX2, LIFR, LIG1, LMBRD1, LMCD1, LMO7, LMOD1, LMOD2, LMOD3, LONP1, LOXL2, LPIN1, LPL, LPP, LRP1, LRRC20, LRRC39, LRRC41, LRRC75A, LSS, LUM, LY6G5B, LYPLA2, M6PR, MACF1,
MACROH2A1, MAF1, MAGED1, MAGED2, MAGT1, MAMDC2, MAN2C1, MAP2, MAP2K2, MAP3K2, MAP3K20, MAP4, MAPK12, MAPK1IP1L, MAPK7, MAPKAP1, MAPKAPK3, MAPT, MARCHF6, MARF1, MARS1, MAT2A, MATR3, MAVS, MB,
MBD3, MBD6, MBNL1, MBNL2, MBP, MBTPS1, MCM2, MCM3AP, MCM7, MCRIP2, MCRS1, MDH1, MDH2, MDM2, MED29, MED9, MEF2C, MEST, MFAP4, MFF, MFN2, MGLL, MGP, MGST3, MIB1,
MICOS10, MICU1, MIR1-1HG, MIS18BP1, MKLN1, MKNK2, MLEC, MLF1, MLF2, MLLT6, MLXIP, MMADHC, MMP2, MMS19, MORF4L1, MORF4L2, MOV10, MPRIP, MPZL2, MRFAP1, MRFAP1L1, MRPL1, MRPL12, MRPL14, MRPL28,
MRPL37, MRPL38, MRPL49, MRPL50, MRPL9, MRPS18B, MRPS24, MRPS27, MRPS7, MRS2, MSMB, MSN, MT1X, MT2A, MTA1, MTCH1, MTFP1, MTFR1, MTG2, MTMR14, MTMR7, MTPN, MUC7, MUSTN1, MYBL2,
MYBPC1, MYBPC2, MYCBP2, MYF6, MYH1, MYH11, MYH15, MYH2, MYH3, MYH7, MYH9, MYL1, MYL11, MYL12A, MYL2, MYL3, MYL6, MYL6B, MYLK, MYLK2, MYO18A, MYO1E, MYO6, MYOD1, MYOF,
MYOM1, MYOM2, MYOT, MYOZ1, MYOZ2, MZT1, N4BP2L2, NAA50, NACA, NAP1L1, NAPA, NARF, NARS1, NASP, NCAM1, NCOA1, NCOA4, NCOR2, NCSTN, NDE1, NDRG2, NDUFA1, NDUFA11, NDUFA12, NDUFA13,
NDUFA3, NDUFA5, NDUFA6, NDUFA7, NDUFA9, NDUFAB1, NDUFB10, NDUFB11, NDUFB2, NDUFB3, NDUFB4, NDUFB5, NDUFB8, NDUFB9, NDUFS2, NDUFS5, NDUFS6, NDUFS7, NDUFV1, NDUFV2, NEB, NECTIN1, NEK10, NEK7, NELFCD,
NEUROD1, NEXN, NFAT5, NFE2L1, NFKBIA, NFYC, NGRN, NHERF1, NID2, NIPSNAP2, NKTR, NNT, NOCT, NOL6, NONO, NOP14, NOP53, NOS1, NPAS2, NPEPPS, NPLOC4, NPM1, NR1H2, NR4A1, NRAP,
NRBP1, NRDC, NRP1, NSA2, NT5C3A, NTN5, NUCB1, NUCKS1, NUCLEOLIN, NUDC, NUDCD3, NUDT2, NUDT21, NUDT4, NUFIP2, NUP188, NUP58, NUP62, NUP88, OAZ1, OAZ2, OBSCN, ODC1, OGDH, OGFOD1,
OGFRL1, OIP5, OLFML3, OPTN, OS9, OSBPL1A, OSER1, OSGEP, OSTC, OTUD4, OTUD5, OXA1L, OXR1, P3H1, P4HA2, P4HB, PA2G4, PABPC1, PABPC4, PACSIN3, PAICS, PAK2, PAK4, PAPOLA, PARK7,
PARM1, PARP1, PCBP1, PCBP4, PCDH18, PCDHGC4, PCK2, PCM1, PCMT1, PCMTD1, PCNA, PCNP, PCNX1, PCSK7, PCYT2, PDCD6IP, PDE4DIP, PDE6A, PDHA1, PDHB, PDHX, PDK2, PDK4, PDLIM1, PDLIM3,
PDLIM5, PDLIM7, PDP1, PDRG1, PDXDC1, PEA15, PEAK1, PEBP1, PEBP4, PEG3, PFDN5, PFKL, PFKM, PFN1, PFN2, PGAM1, PGAM2, PGD, PGK1, PGM1, PGR, PHB1, PHB2, PHC2, PHF10,
PHF3, PHGDH, PHIP, PHLDB2, PIDD1, PIGR, PIGT, PIK3C2A, PIK3CA, PIK3R3, PINK1, PIP5K1A, PIPOX, PKDCC, PKIA, PKM, PLD3, PLEC, PLEKHM2, PLIN3, PLK2, PLN, PLPP7, PLS3, PLXNA1,
PLXNA2, PLXNB2, PMEPA1, PMPCA, PMPCB, PMS2, PNISR, PNMA8A, PNN, PODXL, POLD2, POLDIP3, POLE3, POLR1B, POLR2A, POLR2E, POLR2L, POM121, POMP, POR, PPARA, PPDPF, PPDPFL, PPFIBP1, PPIA,
PPIF, PPIL1, PPIL2, PPM1F, PPM1G, PPP1CA, PPP1CB, PPP1R12A, PPP1R12B, PPP1R1A, PPP1R2, PPP1R3A, PPP1R3B, PPP1R3C, PPP1R7, PPP2CA, PPP2R1A, PPP3CB, PPP4R3B, PPP5C, PPT1, PRC1, PRDX1, PRDX2, PRDX3,
PRDX5, PRDX6, PRELID3B, PREX1, PRH2, PRICKLE2, PRKAA1, PRKAA2, PRKACB, PRKAR1A, PRKCA, PRKCSH, PRKDC, PRKRA, PRMT1, PRMT5, PRNP, PRPF3, PRPF38B, PRPF8, PRPH2, PRR27, PRRC2A, PSAP, PSAT1,
PSD3, PSMA1, PSMA3, PSMA4, PSMA6, PSMA7, PSMB2, PSMB4, PSMB5, PSMB6, PSMB7, PSMC1, PSMC2, PSMC3, PSMC5, PSMC6, PSMD1, PSMD11, PSMD2, PSMD3, PSMD4, PSMD6, PSMD8, PSME1, PSME3,
PSMF1, PSRC1, PTCD3, PTDSS1, PTGES3, PTGES3L-AARSD1, PTMA, PTOV1, PTP4A1, PTP4A3, PTPA, PTPN3, PTPRF, PTTG1IP, PUF60, PUM1, PWP2, PYCR1, PYGM, QARS, QKI, R3HCC1, RAB10, RAB11B, RAB2A,
RAB3GAP2, RAB43, RAB6A, RAB7A, RAB8B, RAC1, RACK1, RAD21, RAD23A, RAD23B, RALY, RAN, RANBP9, RAPSN, RARS1, RASAL2, RASSF2, RBBP4, RBBP7, RBFOX1, RBFOX2, RBM12, RBM14, RBM23, RBM24,
RBM25, RBM38, RBM39, RBM42, RBM5, RBM6, RBMX, RBPJ, RC3H1, RDH11, RDX, REEP5, RELA, RETREG1, REV3L, RFC2, RFC5, RFPL4A, RGMA, RGPD4, RGS5, RHO, RHOA, RHOBTB1, RHOBTB3,
RIMKLB, RMDN3, RNASE9, RNASEH2C, RNF26, RNF4, RNF40, RNPS1, ROMO1, RORA, RPA2, RPL10, RPL10A, RPL11, RPL12, RPL13, RPL13A, RPL14, RPL15, RPL17-C18orf32, RPL18, RPL18A, RPL19, RPL21, RPL22,
RPL23, RPL23A, RPL24, RPL26, RPL27, RPL27A, RPL28, RPL29, RPL3, RPL30, RPL31, RPL32, RPL34, RPL35, RPL35A, RPL36, RPL36A, RPL36AL, RPL37, RPL37A, RPL38, RPL39, RPL3L, RPL4, RPL41,
RPL5, RPL6, RPL7, RPL7A, RPL8, RPL9, RPLP0, RPLP1, RPLP2, RPN1, RPN2, RPS10, RPS11, RPS12, RPS13, RPS14, RPS15, RPS15A, RPS16, RPS17, RPS19, RPS2, RPS20, RPS21, RPS23,
RPS24, RPS25, RPS26, RPS27, RPS27A, RPS27L, RPS28, RPS29, RPS3, RPS3A, RPS4X, RPS5, RPS6, RPS6KA3, RPS7, RPS8, RPS9, RPSA, RPSA2, RRAS, RRM2, RRP7A, RSL24D1, RTCB, RTF1,
RTF2, RTL8C, RTN2, RTN4, RTRAF, RUVBL2, RXRA, RYR1, RYR3, S100A1, S100A6, S100A8, SAA1, SAA2, SAE1, SAG, SAMD4B, SAMM50, SAP18, SAP30BP, SAR1B, SARS1, SASH1, SAXO1, SCARA5,
SCD, SCN1B, SCP2, SDC3, SDHA, SDHB, SDHD, SEC11A, SEC24C, SEC31A, SEC61G, SEC62, SEL1L, SELENOF, SELENOW, SEM1, SEMA4C, SEMG1, SEPTIN11, SEPTIN6, SEPTIN7, SERBP1, SERF2, SERINC1, SERP1,
SERPINA1, SERPINB6, SERPINF1, SERPINH1, SET, SETD5, SF3B2, SF3B3, SGCA, SGK1, SH2B1, SH3BGR, SH3GLB1, SHC1, SHISA4, SHMT2, SHOC2, SHROOM3, SI, SIGLEC5, SIL1, SIRT2, SIX1, SKAP2, SKP1,
SLC1A2, SLC1A5, SLC25A11, SLC25A12, SLC25A22, SLC25A3, SLC25A4, SLC25A46, SLC25A6, SLC29A1, SLC30A9, SLC35A4, SLC38A1, SLC38A2, SLC39A1, SLC3A2, SLC40A1, SLC44A2, SLC4A7, SLC7A5, SLC7A6, SLFN11, SLIRP, SLMAP, SLN,
SMAD3, SMAD4, SMAD5, SMARCA4, SMARCA5, SMARCC1, SMARCD3, SMCO1, SMPDL3A, SMPX, SMR3B, SMTN, SMTNL1, SMTNL2, SMUG1, SMYD1, SND1, SNHG16, SNRNP200, SNRPB, SNRPB2, SNRPD2, SNRPN, SNTA1, SNU13,
SNW1, SNX1, SNX13, SNX27, SNX3, SNX5, SOD1, SOD2, SON, SORBS2, SOX2, SPAG7, SPARC, SPARCL1, SPSB1, SPTBN1, SQSTM1, SRL, SRM, SRP14, SRP54, SRP68, SRP9, SRPK1, SRPK3,
SRPRA, SRRM2, SRSF10, SRSF11, SRSF3, SRSF6, SRSF7, SSR1, SSR2, SSRP1, ST3GAL1, STAC3, STAG1, STAG2, STAM2, STAR, STARD7, STAT6, STATH, STAU2, STC2, STEAP2, STIP1, STK25, STK38L,
STK40, STMN1, STMN2, STOML2, STRAP, SUB1, SUCLG1, SULF1, SUMO1, SUMO2, SUMO3, SUPT5H, SV2A, SVIL, SYNPO, SYNPO2, SYPL1, SZRD1, TACC2, TADA3, TAF7, TALDO1, TARS1, TBC1D1, TBC1D4,
TBC1D5, TBL1XR1, TCAP, TCEA3, TCF12, TCF3, TCP1, TCTA, TCTN3, TECPR1, TFRC, TGFB1I1, TGM2, TGM4, TGOLN2, THBS1, TIAL1, TIMM13, TIMM17A, TIMM23B, TIMM44, TIMP3, TLE5, TLN1, TM4SF1,
TM9SF2, TM9SF4, TMA7, TMBIM1, TMBIM6, TMED10, TMED2, TMED9, TMEM101, TMEM106B, TMEM126B, TMEM167A, TMEM230, TMEM254, TMEM258, TMEM59, TMEM69, TMOD4, TMSB10, TMSB4X, TMTC1, TNFAIP1, TNFRSF10B, TNNC1, TNNC2,
TNNI1, TNNI2, TNNT1, TNNT3, TNPO1, TNPO2, TNS1, TOMM7, TOR1AIP1, TPD52L2, TPI1, TPM1, TPM2, TPM3, TPT1, TRAM1, TRAP1, TRDN, TRIB3, TRIM28, TRIM37, TRIM41, TRIM54, TRIM63, TRIP10,
TSC22D1, TSPAN3, TSPAN31, TSPAN8, TTC1, TTC14, TTC3, TTC39B, TTN, TUBA1A, TUBA1B, TUBA1C, TUBA4A, TUBA8, TUBB4A, TUFM, TUT1, TWIST1, TXLNB, TXNDC5, TXNIP, TYK2, U2SURP, UBA52, UBAC2,
UBAP2L, UBB, UBC, UBE2D3, UBE2D4, UBE2G1, UBE2K, UBE2S, UBE2V1, UBE2V2, UBE3A, UBE4A, UBL5, UBL7, UBR2, UBR4, UBR5, UGP2, UHMK1, UHRF2, UQCR10, UQCR11, UQCRB, UQCRC1, UQCRC2,
UQCRFS1, UQCRH, UQCRQ, URM1, UROD, USO1, USP11, USP13, USP14, USP19, USP22, USP33, USP34, USP5, USP8, USP9X, UTP11, VAMP3, VAMP5, VAPA, VBP1, VCAN, VCL, VCP, VDAC1,
VDAC2, VDAC3, VIM, VKORC1, VPS29, VPS37B, VPS41, VPS4A, VPS51, WAC, WARS1, WASL, WBP2, WDR26, WDR45, WDR46, WDR82, WNT2, WNT5B, WSB1, WSCD1, WWP2, XBP1, XIRP2, XPC,
XPNPEP1, XPO1, XPO6, XRCC5, XRCC6, YARS1, YBX1, YBX3, YEATS2, YIPF3, YKT6, YME1L1, YWHAB, YWHAE, YWHAQ, YY1AP1, ZBTB16, ZBTB44, ZC3H11A, ZC3H15, ZCCHC24, ZDHHC16, ZDHHC21, ZEB1, ZFAND5,
ZFAND6, ZFHX4, ZKSCAN1, ZMYM3, ZNF106, ZNF146, ZNF148, ZNF207, ZNF24, ZNF28, ZNF300, ZNF574, ZNF672, ZNFX1, ZRANB2, ZYG11B
